thiolester hydrolase activity
Xenopus tropicalis, Gene Ontology annotations

Catalysis of the reaction: RCO-SR' + H2O = RCOOH + HSR'. This reaction is the hydrolysis of a thiolester bond, an ester formed from a carboxylic acid and a thiol (i.e., RCO-SR'), such as that found in acetyl-coenzyme A.

Identifier: GO:0016790
Synonyms: thiolesterase activity
Parent terms: is a hydrolase activity, acting on ester bonds
Child terms with annotated genes: hydroxyacylglutathione hydrolase activity (3); palmitoyl-(protein) hydrolase activity (13); acyl-CoA hydrolase activity (19); fatty acyl-[ACP] hydrolase activity (2); S-formylglutathione hydrolase activity (1)
Aspect: molecular function
Evidence codes: IBA biological aspect of ancestor; IEA electronic annotation

Genes annotated directly (1):
- pnkd (PNKD, MBL domain containing): enables, IBA

Genes annotated directly: enables, IEA (13):
- LOC100497738 (acyl-coenzyme A amino acid N-acyltransferase 2)
- acnat1 (acyl-coenzyme A amino acid N-acyltransferase 1 gene 1)
- acot11 (acyl-CoA thioesterase 11)
- acot12 (acyl-CoA thioesterase 12)
- LOC100497423 (acyl-coenzyme A amino acid N-acyltransferase 2)
- LOC100496940 (acyl-coenzyme A amino acid N-acyltransferase 2)
- LOC100498625 (acyl-coenzyme A thioesterase 5)
- ppt2 (palmitoyl-protein thioesterase 2)
- acot2 (acyl-CoA thioesterase 2)
- baat (bile acid-CoA:amino acid N-acyltransferase)
- LOC100497260 (acyl-coenzyme A amino acid N-acyltransferase 2)
- LOC100497580 (acyl-coenzyme A amino acid N-acyltransferase 1)
- acot7 (acyl-CoA thioesterase 7)

Further genes annotated to more specific terms (26):
abhd10, abhd13, abhd17a, abhd17b, abhd17c, acot13, acot8, acot9, cln5, desi1, desi2, desi2l, esd, fasn, hagh, haghl, hibch, LOC100488333, LOC101735170, LOC116408197, lypla1, lypla2, lyplal1, olah, pla2g6,
ppt1
